Organism: Homo sapiens
Source: miEAA, NPInter mature

microRNAs (1):
hsa-miR-106a-3p

microRNA set: RP11-511I2.5
